anion transmembrane transporter activity
Mus musculus, miEAA, miRPathDB GO Molecular function mature

microRNAs (13):
mmu-miR-1983 mmu-miR-471-3p mmu-miR-582-5p mmu-miR-1b-3p mmu-miR-412-3p mmu-miR-3097-5p mmu-miR-152-3p mmu-miR-148a-3p mmu-miR-141-3p mmu-miR-1960 mmu-miR-200a-3p mmu-miR-148b-3p mmu-miR-3470b
